Organism: Gallus gallus
Source: Gene Ontology annotations
Aspect: biological process
Evidence codes: IBA biological aspect of ancestor; IEA electronic annotation; ISS sequence or structural similarity

Genes annotated directly (3):
- CIDEA (cell death-inducing DFFA-like effector a): involved in, IBA; IEA
- CIDEC (cell death inducing DFFA like effector c): involved in, IBA; IEA
- LDAH: involved in, IEA; ISS | acts upstream of positive effect, ISS (happens during cellular response to oleic acid)

GO term: lipid droplet fusion
The process by which a single lipid droplet is created from the fusion of two or more lipid droplets.
Identifier: GO:0160077
Parent terms: is a lipid droplet organization; is a organelle fusion
